Phf20 (PHD finger protein 20)
Mus musculus, TFLink, small- and large-scale evidence

Targets (1):
- Pou5f1 (POU domain, class 5, transcription factor 1)
